GO term: fatty acid elongation, polyunsaturated fatty acid
Species: Aspergillus nidulans FGSC A4
Database: Gene Ontology annotations
Description: Elongation of a fatty acid chain into which two or more C-C double bonds have been introduced.
Identifier: GO:0034626
Parent terms: is a fatty acid elongation, unsaturated fatty acid
Aspect: biological process
Evidence codes: IBA biological aspect of ancestor

Genes annotated directly (3):
- ANIA_00981 (elongation of very long chain fatty acids protein): involved in, IBA
- ANIA_06435 (elongation of very long chain fatty acids protein): involved in, IBA
- ANIA_08117 (elongation of very long chain fatty acids protein): involved in, IBA
